GO term: rRNA methylation
Species: Candida parapsilosis CDC317
Database: Gene Ontology annotations
Description: The posttranscriptional addition of methyl groups to specific residues in an rRNA molecule.
Identifier: GO:0031167
Parent terms: is a rRNA modification; is a RNA methylation
Aspect: biological process
Evidence codes: IEA electronic annotation

Genes annotated directly (1):
- CPAR2_209610 (uncharacterized protein): acts upstream of or within, IEA
